AVPI1 (Homo sapiens): relations recorded in curated interaction databases

AVPI1 interacts with AIRIM (IntAct/BioGRID) [PMID 32296183]; APP (BioGRID) [PMID 21244100, 21832049]; CABP2 (IntAct/BioGRID) [PMID 32296183]; CDCA7L (IntAct/BioGRID) [PMID 32296183]; CYSRT1 (IntAct/BioGRID) [PMID 32296183]; DGCR6L (IntAct/BioGRID) [PMID 32296183]; EMD (IntAct/BioGRID) [PMID 32296183]; ENKD1 (IntAct/BioGRID) [PMID 32296183]; GAPDHS (BioGRID) [PMID 33961781]; GGPS1 (BioGRID) [PMID 33961781]; GOLGA6L9 (IntAct/BioGRID) [PMID 32296183]; HNF4A (BIND) [PMID 14988562]; IKBKG (IntAct/BioGRID) [PMID 20098747]; IPO5 (BioGRID) [PMID 33961781]; KRT31 (IntAct/BioGRID) [PMID 32296183]; KRT40 (IntAct/BioGRID) [PMID 25416956]; KRTAP10-1 (BioGRID) [PMID 25416956]; KRTAP10-3 (BioGRID) [PMID 25416956]; KRTAP10-6 (IntAct/BioGRID) [PMID 32296183]; KRTAP10-7 (IntAct/BioGRID) [PMID 25416956]; KRTAP10-8 (IntAct/BioGRID) [PMID 32296183]; KRTAP10-9 (IntAct/BioGRID) [PMID 25416956]; KRTAP12-2 (IntAct/BioGRID) [PMID 25416956, 31515488]; KRTAP4-2 (IntAct/BioGRID) [PMID 32296183]; LMO3 (IntAct/BioGRID) [PMID 32296183].
AVPI1 interacts with LONRF1 (IntAct/BioGRID) [PMID 32296183]; MACIR (BioGRID) [PMID 33961781]; MDFI (IntAct/BioGRID) [PMID 21516116, 25416956, 32296183]; MKRN3 (IntAct/BioGRID) [PMID 32296183]; PHF1 (IntAct/BioGRID) [PMID 32296183]; PICK1 (IntAct/BioGRID) [PMID 32296183]; POLR1C (IntAct/BioGRID) [PMID 32296183]; PPP1R16A (IntAct/BioGRID) [PMID 32296183]; PRKAA2 (IntAct/BioGRID) [PMID 32296183]; PRKACA (IntAct/BioGRID) [PMID 32296183]; PRKACB (IntAct/BioGRID) [PMID 32296183]; PSME3 (BioGRID) [PMID 33961781]; PSME3IP1 (BioGRID) [PMID 33961781]; PSMG3 (BioGRID) [PMID 33961781]; PSMG4 (BioGRID) [PMID 33961781]; RANBP6 (BioGRID) [PMID 33961781]; RIPPLY1 (IntAct/BioGRID) [PMID 32296183]; RIPPLY2 (IntAct/BioGRID) [PMID 32296183]; SCNM1 (IntAct/BioGRID) [PMID 32296183]; UNC119 (BioGRID) [PMID 33961781]; UNC119B (BioGRID) [PMID 33961781]; XPO1 (BioGRID) [PMID 26673895].